Organism: Mus musculus
Source: CellMarker 2.0
Tissue: Breast
Condition: Breast Cancer

Marker genes (4):
- Klrb1c (killer cell lectin-like receptor subfamily B member 1C): experiment (PMID 34373258)
- Itga2 (integrin alpha 2): experiment (PMID 35167491)
- Nkg7 (natural killer cell group 7 sequence): experiment (PMID 34030676)
- Ptprc (protein tyrosine phosphatase receptor type C): experiment (PMID 35167491)

Cell type: Natural killer cell, Breast, Breast Cancer
Cell Ontology: CL:0000623
Papers: Single-cell transcriptomics reveals the effect of PD-L1/TGF-β blockade on the tumor microenvironment. BMC biology 2021 (PMID 34030676) | PI3Kα inhibitor CYH33 triggers antitumor immunity in murine breast cancer by activating CD8 + T cells and promoting fatty acid metabolism. Journal for immunotherapy of cancer 2021 (PMID 34373258) | TAM were identified by F4/80+LY6G–LY6C–CD11b+CD45+ live gating. Tumor-infiltrating CD8 T cells were identified as live CD45+CD11b–CD8+CD4–. CD4 T cells were identified as live CD45+CD11b–CD8–CD4+, and NK cells were identified as live CD45+CD11b–CD8–CD4–CD49b+. JCI insight 2022 (PMID 35167491)
